# Adrenal Cortex Neoplasms

Organism: Homo sapiens
Source: Rat Genome Database disease ontology annotations
Further genes annotated only to more specific terms: 561
Evidence codes: IAGP association of genotype and phenotype

Tumors or cancers of the ADRENAL CORTEX.

Genes annotated directly (3):
- CTNNB1 (catenin beta 1): IAGP from ClinVar PMID:10213482; IAGP from ClinVar PMID:16140927
- GNAI2 (G protein subunit alpha i2): IAGP from ClinVar
- TP53 (tumor protein p53): IAGP PMID:28387921

Identifier: DOID:9005582
Synonyms: Adrenal Cortex Neoplasm; adrenal cortical tumors; Adrenal cortical tumor, somatic; ADRENOCORTICAL TUMOR, SOMATIC; neoplasm of adrenal cortex
Parent terms: is a adrenal cortex disease; is a Adrenal Gland Neoplasms
Child terms with annotated genes: adrenal cortical adenoma (7); adrenal adenoma (7); adrenal cortex cancer (557)
